# genetic

Organism: Homo sapiens
Source: Harmonizome dataset GeneRIF Biological Term Annotations
Set type: biological term
Association: gene-biological term associations from literature-supported statements describing functions of genes
Measurement: association by literature curation

Genes (2981):
SLC25A27, ADCY5, HSPA5, TRIM22, ZPLD1, FBN1, WWOX, EZR, JAK3, USP24, SIAH1, LYPLAL1, P2RY1, ITGAV, ATXN1, CRYGB, AIP, DPYSL2, FUT1, KIR2DL4, CNP, PROCR, BTG1, ZBTB46, CCND1,
SLC22A1, ZFHX3, PRM1, MIR137, IFNB1, MIR367, MIR34B, FADS2, UVRAG, EPCAM, ADGRV1, VASP, POMC, RGS2, CRY2, MICA, CRY1, SOD3, MERTK, CASP10, SIM2, SLC26A3, ACE, RXRG, AKNA,
ATP1B2, COL18A1, NRXN3, BMP2K, SMCHD1, ADRB1, ADAD1, AANAT, CSF1, MIR191, AMACR, MT-ND5, IRF5, SCGB1A1, SOD2, OPA1, MBOAT4, PPOX, RAD50, WDR36, RGS5, TBXA2R, TNF, RAD23B, TEK,
AURKAIP1, SREBF1, SLC1A1, APPL2, RNASEH2B, LST1, P2RX7, SIRT6, CD2, SOX6, SLC40A1, MIR212, UPF3B, LPA, PLN, TCF3, SUMF1, LTC4S, DLX3, ABCC10, ABCG5, FECH, BUB1B, OAZ2, INSIG1,
PRKCA, C1GALT1C1, ABCC8, CAV2, TLR4, UBE2I, THAP1, CYLD, CHIT1, PLA2R1, NRG1, UBE2L3, ITGA2, TMX3, ARMS2, GGT1, CD200, RBFOX1, PELI1, AAAS, USB1, TMC1, LAMC1, ANTXR1, HHIP,
BRF1, MGAM, MX1, NEDD8, AIM2, MCM4, CHUK, TPT1, PLCG1, IL33R, SPRED1, PBX1, NT5C3A, NTNG2, CHRNA9, CARM1, SLC22A3, ALCAM, NR1H2, NCSTN, SV2A, FADD, PPM1D, ADRB3, ADORA3,
TBP, UGT2B7, POSTN, OPTC, GDAP1, CREM, CD33, RHAG, PICALM, PAWR, CHEK1, PCBD1, CYP2F1, PLIN4, CEP290, SLC11A2, NR2E3, SMN2, DCC, CDC73, SNURF, HSPA4, CYP3A5, ERCC5, GTF2H1,
ITGB4, TCERG1, ITIH1, SOX8, SLC12A3, FRK, PRKCG, LY9, PCMT1, CLU, HTR6, PTGDR2, TP73, TIMD4, GCLC, VPS35, YWHAH, MMP1, ZFP36, AIRE, ROBO2, PCDH11X, PLPP5, DDAH1, CLCNKB,
CARD8, VAV3, PYCR1, MAFF, ADAMTS5, BTN2A1, SPP2, RAB37, MYLK, CCL3L1, SLX4, CIC, MET, CARD14, FSHMD1A, PIR, GPX3, FADS3, MT-TA, ERBB2, RHOB, TNNI3K, MSMO1, PPP3CC, EIF4G1,
PRKCB, PALB2, PDZK1IP1, PPP1R3B, TECTA, CCNL1, BID, VAPB, PEX2, WDFY4, FBXO7, FDPS, BGLAP, NEWENTRY, VCAM1, DLG4, IGSF1, DGAT2, EFNB1, E2F1, NLGN3, TMEM127, CREBBP, HNF1B, NPR3,
MIR570, TXNIP, PROC, SLC2A14, ANK2, RPS19, MMP10, NFKBIA, S100A10, BTK, GATA4, CLN6, MYBPC3, SLC45A3, HTR7, BTRC, DYNLT2, TIMP1, NCOA7, LHX6, NTF3, TYRP1, LRP1, SLC17A6, PTPN6,
NKX2-5, SERPINB3, KLK3, COL27A1, CCR5, NLRP3, MYOCD, ECE2, PLXNA2, SLC2A13, BMPR2, MIR125A, COL6A1, TYR, RLN1, CCHCR1, TLR9, MMP7, EGLN1, IREB2, CSNK2A1, HDAC9, AFP, SMARCB1, GRIN3A,
CYP2U1, CXCL1, MARCO, ATXN8OS, TLR1, ABCB4, RIPK1, MAP2K1, MAP4, CYP4A22, PDGFRB, LBX1, AQP9, IGHG3, NCK2, IGFBP5, AGER, KMO, SLC1A3, SALL4, EYA4, NACC1, SLC6A2, SYNJ1, CX3CR1,
C5AR2, RNF2, CPA4, DAPK1, EBI3, PNPLA5, ERAP2, EPHX2, IGF2, CCL8, NEFM, ATRX, SPANXC, CCNH, MIR218-1, CACNA1A, CCKBR, IGFBP4, TNNT2, HABP2, CCN4, SPAG16, KIR2DL2, ACTC1, CCL4,
HHEX, TGFB2, IGHMBP2, NOD2, DKC1, COL4A4, HBB, CCDC26, SLC17A7, EMP3, SRY, SLC6A3, MICB, ELANE, APOL1, ST6GALNAC2, OCRL, PLAU, ETV6, FUT2, GSK3B, BCL11A, PDYN, ARL15, PLIN1,
CD59, VAMP3, CCR6, MUC5B, RORA, RPS6KA2, NEU1, PRRC2A, ACTN2, NFKB2, GRIA3, APOB, CNR1, CCL2, SRGAP1, STAT2, CLN3, CYP1A1, HMGA2, DISC1, PROKR2, MCTP2, SIX6, PIGQ, TRAF3IP2,
SPG38, MBD4, MSTN, TAS1R2, PLEKHA7, TBXAS1, NR1H3, CYP3A4, IGFBP3, TTN, DSG4, VEGFA, STAC3, DMD, MOK, CCNB1, SBDS, HRH1, NRXN1, TRA, NAGS, MAPK8IP2, TNIP1, GNAL, AIS2,
BBS1, PIN1, IGF1, AVPR1B, AIF1, DPP6, PDE4D, ADAMTSL2, OTOF, PRKN, DNAH5, PCDH15, HLA-DQB1, COCH, GRIN3B, SLC15A2, SH3GL1, GFPT1, MYH7, SCN9A, IL6ST, NPPA, UMOD, MPST, UGT1A1,
MBP, SRD5A1, DCN, ANXA5, KLK2, FCGR2B, EDNRA, CCL5, EVC2, ACADVL, FRZB, TMIE, MAD1L1, IPO5, CR1, FBP1, C9, ADAR, EMILIN1, SEC23B, PIGA, TET2, MAF, ODC1, NEFL,
ATIC, PEG3, GP1BA, PTGS1, LMO1, TNC, IGKC, PPARD, PCSK1, SCN5A, MTF1, GRK1, CCL22, MIR7-1, PSCA, SLC19A1, EBF1, IL10, FOLH1, GCKR, PCNT, RPGRIP1L, UCP2, CDCP1, DPYS,
HSD11B2, HS3ST3B1, SULT2A1, ALG10B, TYMP, CYP2B7P, ASIC2, L2HGDH, SLC7A5, CFB, SORCS1, NR2E1, MMP13, FAM167A, IL16, ATG5, SYK, FOXO1, IL12B, LRAT, CLCN1, F13B, MASP2, SLC29A1, PLD3,
MAPK8, TCF4, MMEL1, PPP2R1A, SUZ12, AKR1C3, FPGS, ABCA4, CYP11B2, MIA3, SLC13A3, MOG, PER2, MEN1, PDGFRA, PHF6, ATP1A2, GALNT2, SCRIB, SRC, EMD, MYO9B, IRAK3, MIR335, PTGDR,
EFEMP2, PHF5A, RUNX2, PRSS1, ESRRG, PGR, AURKB, UCHL1, RAPSN, CRKL, SPINK1, UCP3, KCNV2, STXBP1, EHMT1, XAF1, BTLA, CCND2, TUFT1, SV2C, PRDM1, IFNAR1, NPY2R, ACTA2, ECE1,
GLRB, GP6, CYP19A1, SLCO1B3, TPSAB1, EXT1, SERPINE1, KIR2DS1, PTPRC, RHCE, DMPK, MAOA, EWSR1, KNG1, ERI2, NR4A3, HFE, HSD3B1, TBC1D22A, EDAR, DNMT3B, BARD1, BMP5, ADGRL3, PPP5C,
DYNLRB1, ABCC3, STEAP4, SOAT2, ATP2B1, DNMT3A, SLC7A8, TBL1XR1, KCNQ1OT1, ITGB1, CDKAL1, CDKN2C, ANG, GALR1, CYP2A6, AMD1, EDN1, STK4, CASP14, YWHAQ, KIF4A, NPR1, DMP1, EGR3, IMPA2,
ADH5, MMP2, PAX9, LEP, NDUFA13, MAP2K4, HNRNPA2B1, PSTPIP1, BST2, LRCH1, FGFR4, RUNX3, PDPK1, PNPLA4, NAMPT, ALK, GJC2, CYP2R1, RAG1, CYP2A13, CLCA1, SAA1, FOXP3, AMHR2, CPS1,
NOS1AP, SOX5, ACO1, EGR2, HTRA1, GJB3, SIRT3, FFAR4, CYP2E1, CHRNB4, FURIN, SUV39H2, CNA1, KRT19, CYP3A7, QPCTL, FGF21, LOXL1, CYP24A1, STMN1, NDUFV2, LEPQTL1, HSFY1, PTHLH, XCR1,
IRF1, KRT7, C4B, RXRA, PPM1L, ASIC1, CD19, SLC25A14, ALAD, MLH1, SGCD, PAX3, UBAP1, SERPINC1, C6, SLC2A10, NPC1, OAZ1, GLA, TGM2, NAT2, ITK, UBL5, PTPN12, ROBO1,
PDXK, LIPG, PNP, DMBT1, TMPRSS11A, RMI1, UNC13D, BMAL1, RYR3, HOXB13, LHX1, FGGY, LRP1B, RECQL5, HTR2A, CACNA1G, BCAR1, TGM3, SUMO4, SLCO1C1, IRF6, SGPL1, FLI1, REST, ADIPOR1,
STX2, SUOX, ALOX12, NR1I2, NRIP1, KRT9, STAT6, CYP4A11, SLCO1A2, DKK3, SLIT2, MIR34C, MTR, ABCA2, HINT1, CEACAM1, CD44, NUP214, KCNK2, GABRA3, ADRA2C, ROS1, GATA2, TGFA, SULF2,
C9orf72, PPARG, CYTIP, ALMS1, BIRC3, XIAP, ARX, HOXB1, POU2AF1, DNAJB6, GCA, CD226, BCORL1, SERPINF1, POLD1, ABCA3, AQP4, TOMM40, ATXN3, ATP10A, NUCB2, CRH, RPS6KA3, ROCK2, CD47,
SLC29A3, FGFR2, MIR29A, FTSJ1, PON3, XRCC5, NCOA3, KDM3A, IKBKB, CDH23, APBB2, TRIM63, FLG, MCL1, TRAF6, LPL, ADGRL4, SNRPN, POR, INPP1, CHRNA3, PRDM16, IL4R, BCL2A1, SETX,
BRD2, CBR3, ARID1B, CASP8, GRIN2A, TDRP, ADCY3, REL, CBLB, DNASE1, JAK1, CD40, CTCFL, RAC1, CDKN2B, ACTN4, NEDD4L, NRAS, THBS4, MNAT1, TXNRD2, XRCC4, MDM4, SGK1, PHF11,
CYP2C8, FKBP5, NRGN, MMP9, HOXD4, HLA-C, APOA5, CD22, HPSE, FGF2, GLI3, DCT, TNFRSF11A, FGA, NEXMIF, NDUFS4, EGF, EIF2AK3, HCN2, DNAAF4, IKZF1, NSD1, BAK1, BMPR1B, MGP,
INHA, MDM2, TGFBR2, MT-CYB, NPPB, AHI1, CRP, NPFFR2, CDKN1A, PTGIS, CFI, IKBKG, PLXDC2, SLC26A5, MTOR, COL9A1, FUBP1, TFAP2B, UBE3C, EPB41L3, NOS2, OPTN, ZFPM1, BRCA1, MPL,
SLC52A2, SOX10, NPC1L1, PRKCZ, LMX1B, DDR1, TERC, SFTPA1, CNTROB, GSTA1, ARL11, MIF, LAG3, KCNQ2, G6PC3, GABRG3, ASMT, PON2, TSPO, PPARGC1A, NT5C2, FCGR2A, KCNIP3, COBLL1, MIR9-3,
TRPS1, LRP5, SOCS1, NCOA2, MECP2, KLF6, DEFB126, BEST1, C5AR1, HNF1A, CSF3R, ADH1B, WRAP53, CALCR, SULT4A1, REN, RAB27A, IL21R, CXCL8, CTSL, PCM1, PNMT, SNAP25, GADL1, DAO,
PSIP1, MIA2, MACC1, AHSP, NR3C2, PSMB9, RASSF1, PTBP1, TRPV4, PRRT2, UGT1A8, VWF, CMKLR1, MAN1B1, FOXC1, MIR143, MTMR9, BMP15, SLC22A7, SUFU, PITX2, HDAC3, GJC1, ERCC3, TSHR,
PSMB8, UIMC1, NHLRC1, CXCL14, INSR, MYD88, MYH11, PARP1, APOD, TP53BP2, STAT1, ADPGK, MIR9-2, IMPDH1, PIK3CG, TRIM5, KIF5A, MAP3K14, BHMT, ANKS1B, KLK4, HDAC1, COL8A1, TMEM205, COL17A1,
PRKCD, UGT1A, ANKRD1, RHOC, ALOX15, LIMK1, ENG, GCG, GSTK1, PRORP, APC, RAB5B, GAA, CDKN1C, GRK5, CLPTM1L, CALR, SLC22A12, WNT3A, CRHBP, RPS6KB2, ADRA2B, SHH, CHD2, MAPT,
ARVCF, RETN, OGG1, IGF2R, MFN2, COL3A1, STK39, TRDMT1, PIKFYVE, IGH, SUV39H1, EIF4EBP1, MIR182, UGT1A4, ADD1, COL6A5, NOS3, GLG1, PDZK1, MPC1, FZD3, C3, TGM5, PRKAG2, HS3ST3A1,
TGOLN2, AFF1, GSN, GLO1, CNTNAP2, BIK, SPOCK3, SLCO2B1, GRM7, FLCN, IGFALS, GSTO1, FOXP2, PXN, TRD, SMTN, MYO18B, HPRT1, ADRA2A, HSD11B1, HNMT, CUL3, ARL6IP5, SLC47A1, NOX1,
MMP3, FIG4, ARSL, RPGR, TH, SLC48A1, CFHR1, PSEN1, CDKN2B-AS1, XPC, KCNMB1, TARDBP, PTN, SCN1A, GATA1, FOXL2, ATP7A, DNAH11, FGF1, FABP4, CXCR4, IL9, IFNL4, PTCH1, SUMO1,
ERCC4, HSD17B3, SELPLG, F8, GSTT1, BRCA2, G6PC2, CCL3, DNMBP, KIR2DS5, CFC1, PSEN2, FGF23, CDK5, CBFB, LPAR1, AGT, TCOF1, KCNJ8, RTN4, SGIP1, PTH1R, STIP1, SYCP3, CD86,
SIRPA, HESX1, CMA1, NME8, SCN3A, EPX, FCGR1A, KLF10, ICOS, PTPN13, TTF1, TMPRSS2, MMP12, IL18R1, BCL10, VAMP8, MIR101-2, KRT10, GHRHR, UBASH3A, GP9, F2RL2, ERBB3, TMEM170A, CXCR2,
APOBEC3F, ARHGAP24, LIPC, GSTM3, LPIN1, GSDMB, GRIN1, CALCRL, PRTFDC1, SPRY1, PLEKHG4, LMX1A, CD6, GATA6, YBX1, GJB1, MTNR1A, COL10A1, GRN, KEAP1, HTR3B, LIM2, THRA, TDG, LINGO1,
GNAQ, DSG1, PPIL2, CHRM2, A2M, TUBB1, HLA-DPA1, ANGPT1, VIPR2, ATP7B, TP63, NANOG, ABCA1, NEUROD1, SHMT2, PRPH2, CNR2, BCL6, KCNJ5, SCNN1A, CDKN1B, PKD1, IL7, MSX2, DGUOK,
GSTT2, ARHGEF3, SRSF2, LIF, SETBP1, IP6K2, HAGH, DOK7, COMP, NCOA1, APOH, PRNP, CNGB3, HCN4, MIR499A, ITGB2, APP, ERBB4, CD177, LGMN, CD3G, MIR21, TRPV1, NF1, SST,
SERAC1, CRTC2, CES1, TREM2, RTN3, U2AF1, SOCS3, FGFR1, STS, ADIPOR2, BMP4, MAML1, KIF5C, PLAT, TTPA, RETREG1, ABCE1, TPM1, ADRA1A, MMP8, TGM1, HECTD2, LAMA2, GCM2, DIO1,
GJA1, NPTN, REG3A, NGF, MAFG, SEZ6L, FGF10, IRS1, CHRNA4, PSG2, IL1A, SMAD4, STX1A, RIGI, OLR1, DKK1, NEUROG3, FMO3, LCE3B, NOD1, SERPINA10, MAT2A, SULF1, SPRY4, GDF9,
MSMB, PAX8, PDE7B, IL1RAP, XPA, GNAS, CLEC7A, TMC8, IL2RA, SLC34A1, MEF2C, ORMDL3, COL8A2, IL21, LCT, IL13, ZNF202, KRT2, PTGER3, LOC643387, SELENOP, RGMA, SMAD3, CSNK1E, SMS,
TP53RK, ATP2C1, EFNA4, GLP1R, ADRB2, RBP4, APRT, PDCD6, SDHB, ZNF469, BTNL2, SLC6A4, MCM6, ALB, CFTR, JAZF1, MEP1A, TRPC4, KCNJ11, NARF, TTC21B, HSD17B8, TPMT, CXCL12, PMM2,
DDB2, PRPF31, DRD5, PTPRD, ACTN3, DRD4, HCFC1, SLC3A1, HOMER1, MUC5AC, ABCC5, KLF7, SLC28A3, CLCN5, RS1, RYR2, PCDH19, MSH6, BAX, ITPA, HAP1, EED, GABRG2, ANGPTL4, CLDN14,
YWHAB, HSD17B1, TRAPPC2, SLC45A2, HOXA1, BSCL2, CYP4F22, CAT, ODAD1, GRIK2, LAMC2, CSTA, COL4A1, HSPD1, CD55, SLC22A11, CA9, MTRR, PYGM, BRAF, PLEKHA1, KLKB1, SLC16A1, APOA2, DEFB103A,
GJA3, PNPLA2, SELENON, NEXN, FOXO3B, STRA8, GJA8, SIAE, ADAMTS13, EPPIN, IDE, OPRM1, SELENOF, BACE1, C1GALT1, OPA3, RP1, CRHR2, HCP5, EGFR, TP53BP1, PTPN11, PKLR, PAX5, CD2AP,
TMEM70, IL17RB, HLA-DMB, GFRA2, CAST, MTA1, GUCY2D, SPG11, VPS33B, SPR, KCNH2, ERCC1, RASSF2, RB1, PLEC, GH2, CCM2, IL6R, TYMS, BLK, CABLES1, RAMP1, IL12RB2, C1QB, WASHC5,
TUB, NOTCH3, FOXA2, KDM4C, PTX3, CNNM4, TGFB1, SEC14L2, ITGAX, LIPE, DSPP, BCKDHA, HBG1, SLC7A9, ISL1, SLC17A3, AXIN1, PTTG1, ASPM, UGT1A3, CFHR5, SELENBP1, CYP17A1, DRD1, PABPC1,
LRRK2, FANCC, CD151, TLR5, SCD, KCNE2, WFS1, HK1, NTN1, KCND3, RAP1GAP, DAOA, HDLCQ1, FABP2, TCF7L2, ASXL1, GCOM1, AJAP1, COL4A5, CCL20, ADH1C, MYBL1, ELN, AQP2, HDAC6,
BCL3, LCE3C, KIAA1549, AGTR2, HELZ2, FOS, GIGYF2, IFNL3, FMR1, CASP9, SEPTIN12, TXNDC5, GHR, AKAP9, SLC4A1, EPHB2, TNFRSF11B, RNASEL, MBNL1, SLC11A1, MIR1231, BIRC2, TGFBR1, GABRR1, NPHP1,
GNAO1, KLK15, POLK, CACNA1C, CASP1, PLET1, NKX2-1, CYP2D6, GC, BLTP1, MIR149, ACKR1, ADORA1, VKORC1, POU2F3, NDUFAF6, GFM1, CABP2, FKTN, ACKR2, CTSD, SP4, TMCO1, DCANP1, GAL3ST4,
GJA5, GSTA4, KRT18, IL18, TGM6, GREM1, FOXO4, IL23A, MAP3K7, CAPN3, BICC1, RP2, GNB3, ATG10, SETD7, P2RY12, CASP3, ELMO1, PENK, ALDH2, APOBEC3C, HAMP, MGAT4A, POU4F3, HBEGF,
IMPDH2, NDST4, TGFB3, SLC6A1, KMT2D, TNFSF4, INSIG2, XYLT1, PANK2, GJB2, ADAMTS12, GFAP, IL4, FBXW7, CLC, PCDH1, SMN1, GJA4, EHMT2, DMRT1, ATF7IP, TNFRSF1B, INSL3, HSPA1B, LY6E,
ALX4, HSPA9, CD80, RAD51, HRAS, CXCR5, BANK1, PDE11A, AMELX, SBF2, EGR1, CCR3, ARSG, NME1, SOAT1, IRF4, TG, S100P, DDAH2, CDKN2A, HPN, PDCD6IP, CHN1, DPYD, COL7A1,
DHFR, FBN2, UCN, IL6, PROK2, CTNNA3, GCSH, ULBP3, NCAN, GABRG1, TSG101, SDHD, CYP7A1, CTSS, PAX6, PRL, PARK7, SREBF2, CD69, BNC2, CSNK1D, BPY2, DUOXA2, MYH9, HLA-B,
COL9A3, AVPR1A, MEX3C, MTM1, COL15A1, DBH, CRHR1, IL2, SLC22A25, RNASE1, DSC2, KCNQ3, UBE2E2, WT2, PPP2R2B, BDKRB2, KIR2DL1, PROP1, FOXE1, LGR4, FUS, GGT2P, AQP1, SOST, ABCB11,
SLC1A2, FGF8, NR1D1, ARSA, KLK14, DNAJB1, RP1L1, FZD2, CARD11, RNASE2, HLA-DMA, SQSTM1, RAC2, SERPING1, SCNN1G, PDE8B, ABCG1, AGXT, PROX1, IDO1, POU2F1, UGT1A7, HMGCR, CETP, TOX3,
MAGEA1, SERPINA12, AHRR, KITLG, SFTPB, APOC1, TNFAIP3, DCK, PON1, IHH, HAS1, RAPGEF1, RUNX1, LUM, PPT1, KCNQ1, KDM1A, LNPEP, SFRP4, SYN2, CDH17, NOCT, MMAB, IBSP, POLG,
HBA1, ITGA8, PRSS2, HCRT, CTNNBIP1, PRTN3, CSMD1, ING1, CBR4, COL4A3, SIRT1, PDHA1, UBQLN2, FADS1, ERCC2, PAX2, DIO2, HERC2, SMARCAL1, ANK3, KLF13, SPTLC2, DIRAS3, GCH1, PCSK9,
CXCR1, GNAT2, BAIAP2, PRKAA2, FCGRT, NIPBL, BMP3, SACS, CARD9, FCER1A, CASQ2, SCN1B, GRK4, F2, DAB1, PRKAG3, SLC15A4, PRCP, MAX, APEX1, TACSTD2, ZBTB24, GLUL, CCL11, IL12A,
AURKA, POLB, PHOX2B, GAD1, HBE1, AMN, IL31, IL33, PHEX, CORIN, PHOX2A, MEFV, RAB3GAP1, MRAP2, TNFSF10, ANKH, KMT5A, TFAP2C, ROCK1, CANX, ADARB2, TRIB1, MEF2A, PIK3CB, RAD51D,
IL1R1, PCMTD1, CARTPT, MIR659, MIR146A, ATP13A2, NFIA, ARID4B, IL17F, ADM, NEK2, KLB, BMPR1A, CRIPTO, FHIT, PRKACA, SLC8A1, NAB2, IQCB1, RAD51C, MC2R, DCSTAMP, HRG, CD247, TPO,
HSF4, KCNH7, TCF21, REEP2, YY1, SSTR5, COL1A2, MIR93, KCNJ2, PADI2, APOC3, CCR2, KCNT1, ANO5, WNT10B, PTEN, IRS2, BCL11B, CTCF, SLC30A8, TUFM, AMH, RAET1L, PLCE1, MIR106B,
ZDHHC8, PLP2, TRAF1, COMT, RAD9A, AHR, KCNRG, TNFRSF13B, ERAP1, EDNRB, ZFYVE26, BHMT2, TRPA1, CAV3, BTG2, ACADS, CLEC16A, RGS7BP, ASIC3, NOP53, EPAS1, CASR, TENT5A, CDK1, ATF1,
REV3L, PHF1, CD83, APOBEC3B, ITGA1, NR3C1, HP, ADA, CDX2, IDH2, AMER1, MMUT, ADORA2A, UGT1A9, ALDH3A2, ENTPD1, CD38, PLA2G2A, UGT2B17, ITGAM, PMP22, CRISPLD2, KRIT1, KMT2A, SLC28A2,
TFAP2A, MAB21L2, PWAR5, SERPINA6, AXIN2, GPHN, MIR24-1, GREM2, MTNR1B, SERPINB7, GPLD1, CIDEB, SLC1A4, PSMA6, CLOCK, ABCC6, IRAK4, CALY, MYO7A, RLN2, JAK2, HLA-DRB4, RPS6KA1, HLA-DRA, TFE3,
SLC22A5, HLA-DQA1, MSH3, RTP3, MUC2, IRF2, UBQLN1, SLC29A2, PDCD1, KCNA1, NCF2, SOSTDC1, EYS, DFFA, LOX, COL4A2, SNCA, PPP1R1B, OXT, WWC1, XRCC2, CLDN1, PPP2R5E, LTA4H, ADD2,
IL10RA, GRM2, NR1I3, MIIP, CHD7, TAF1, PDLIM5, SOX2, CHRNG, PARD3, ANKRD6, RPRM, ADCYAP1R1, ATP1A3, ADH4, LTB4R2, MALAT1, MAGI2, GOLGB1, CST3, AGTR1, PDHX, KRT1, LAMA1, IDO2,
NPHS2, RAG2, BLM, DSG3, MIR126, CTSB, POU5F1B, CTLA4, HTR2B, FTO, LTK, POU5F1, SRSF3, OTOS, HTR2C, CDK5R1, PNPLA3, GIMAP4, ABCA13, F13A1, ACVR1B, AKT2, ZMPSTE24, ATM, ROGDI,
TRIP10, SLC19A3, FCRL3, PRSS8, CCN1, MKKS, MSX1, CNGA3, RAVER2, OSCAR, USF1, SCG5, ETS1, IKZF2, CALM1, IL1R2, LMNA, AICDA, DTNBP1, PCA3, PROS1, C4A, DENND2D, MIR145, SMAD6,
FASLG, LIG4, H19, BTBD9, MECOM, ZEB1, ADAM17, AKAP12, CLEC12A, GSTM1, COQ2, GABRB2, HRH4, INPPL1, EDA, GCLM, COL26A1, SLC22A2, NNMT, OR7D4, APLN, OXTR, COL25A1, VDR, APTX,
HMBS, CASP7, NUP98, ACY1, PDLIM3, P2RX3, UCP1, LYZL2, FOXO3, PDE6B, CUL7, KRT8, UMODL1, ASS1, GHRL, HLA-A, MFSD8, MYO5B, CALCA, ACVRL1, SRCAP, F5, CD24, SLC9A6, MIR325,
DRD2, NEFH, IL1B, SYT14, IRGM, ORAI1, IL5RA, MTHFD1, KIR2DS3, ACKR4, POLE, CSNK2B, SH2D2A, ESR2, POLI, PKD2, CPB2, THBD, PINK1, MC3R, MIR511, RASAL1, NFE2L2, CD209, SLC2A9,
HAVCR2, RTN4R, PITRM1, CBR1, RPS6, CREB1, LTBP1, DECR1, LGALS3, KIT, SNCAIP, RYR1, MCHR1, GNRH1, SCGB3A2, GPBAR1, AZF1, PI4KB, TYK2, ABCC2, NINJ1, CCL18, PRKAR1A, CD58, CDK4,
MGAT1, DICER1, NOG, COL2A1, BDNF, KMT2C, CDK2, STAG3, PDE4B, SYP, ALPL, POLL, MRE11, MSH2, NPRL2, HSPA1A, XRCC6, SFTPC, MS4A1, MT1A, IL22RA1, SPTBN1, LMO2, KCNN3, KDM5C,
NTSR1, GDF15, GNRHR, MLLT3, PHF20, ITGB3, CYP11A1, ICOSLG, PRF1, EOGT, CTF1, YAP1, FANCA, STUB1, CHEK2, MYC, ABCC4, HLA-E, CXCL10, MITF, SH3BP2, FN1, STK11, F3, LTF,
TSLP, HTR3A, CALM2, CFD, GAS6, SP110, TNFRSF1A, SERPINI1, CDK7, JUN, SH2B1, PIK3CA, CPOX, CD4, CHFR, FGD4, SLC7A7, HTR1D, EN1, NOTCH4, KLF4, NTRK2, SERPINA1, FYN, CACNA2D1,
SFRP1, SEMA3C, S100PBP, DEFB1, IL17RA, LRP8, RFXANK, OLIG1, UGT1A6, ANXA11, KL, PTGER4, GSTO2, VANGL2, PYY, IFIH1, TMPO, TOP2A, ITGA2B, YWHAE, DLG1, IL1RN, LEMD3, PLTP, CRYGA,
TNFRSF17, ZPR1, FCGR3A, CISH, BCHE, POLR1H, ALDH18A1, ALOX12B, CEBPD, GALNT3, HAX1, CP, FTL, KIF11, CHGA, MC4R, HIF1A, NDP, PICK1, SLC5A2, CYP2B6, GRM3, CUL1, CACNA1S, ICAM1,
IGHE, VAMP2, TCF7, MRC1, GPC5, DPP4, TBX20, ASCL1, SERPINE2, DEFB4A, ANKK1, ANO10, WNK1, CALHM1, CLPS, PEX10, HLA-DPB1, KIF21A, PDCD10, RHD, SLC22A4, PLAG1, DACH1, ZNF804A, GGH,
SLC4A2, GABRA6, CFH, CD40LG, CYP4F2, ACP1, EN2, CBLIF, CRYAB, CX3CL1, LILRA3, CACNB2, KDR, PIWIL1, IL32, CCNE1, CYP46A1, CSF3, IGF2BP2, ALOX5AP, GHSR, CHRNB3, SLITRK1, PRG4, PRODH,
DLC1, FOXH1, MN1, KIAA0319, SLC2A3, FCAR, SP1, SCNN1B, XG, PRKCSH, DAZ1, F2R, CADPS2, BTC, HYAL1, C5, STXBP6, EVC, SLC23A1, GPX4, GDF1, CDKL5, MUC16, TERT, FBLN5,
HBS1L, CYP2C19, MKS1, BAP1, REEP1, DLG5, HPSE2, IGHG1, RFC1, IL2RB, ORM1, RIPK2, LCA5, CYP11B1, CIITA, NR0B1, STK10, HPGD, MMAA, XRCC6P5, ZMYND10, EFHC1, ACAN, NDUFB6, KCNE1,
CYP2C9, KLK1, FZD4, KCNMA1, GP1BB, PLPP3, CD36, ZAP70, MCPH1, VCP, GPCPD1, RBL2, BIN1, IVD, GDF5, ZNF350, AQP5, HMOX1, APLNR, DHFR2, MYCN, MAD2L1, PLOD1, LY96, GSS,
ELOVL6, ERCC6, APOBEC3G, MGMT, GRK2, SPTA1, HULC, SCG3, ARHGAP29, FLNA, PLG, LAPTM4B, KIR3DL1, CDH1, MAT1A, TOR1A, DSP, SLC19A2, SF3B1, SFTPA2, NOTCH2, IGF1R, SMOX, PRDX3, HRC,
SPAST, IFT140, HTR1A, APOE, PCNA, FSHR, BCR, ADAMTS1, PLP1, IL23R, MS4A2, BRAP, PROM1, ADAM33, CUBN, SLC52A3, CD274, DROSHA, SMAD7, TBX5, STXBP5, CHI3L1, MYH6, GSTZ1, THBS1,
SLC24A5, SLC27A5, LITAF, GJB6, IQGAP1, SLCO2A1, SUMO3, RPSA, SCN8A, G6PD, PPP1R13B, SMARCA2, CEBPA, SLC26A4, MADD, TAS2R38, F11, COL11A1, IFNG, TRIM62, MOCS1, AVPR2, SELENOS, COL9A2, GLYAT,
IFNGR1, TMPRSS6, EPM2A, CD14, SEZ6L2, BCL2L11, CHRNA5, C1QC, RBMS3, KIR2DS2, PFKM, IL2RG, CFL1, SCARB2, CLCNKA, SLC22A8, TALDO1, EPHX1, GSTP1, XDH, TSPAN14, AUTS2, LRRTM1, CHGB, NBN,
CYP4V2, EZH2, ENPP1, CAPNS1, NOTCH1, NPM1, MALT1, METTL4, TYROBP, RBMX, LTB4R, LGALS1, FANCL, SOD1, SLC2A2, GRXCR2, GRIN2B, AKR1B1, TCN2, SGCE, STAT5B, EMSY, CDK5R2, CYP2S1, ANGPT2,
TRAF3, COPS2, FLT3, RELN, TP53, OPN5, FXN, SNRNP70, FABP1, MIR196A1, DCDC2, RPS6KB1, CXCR3, CPVL, LORICRIN, MUTYH, SPANXB1, RTEL1, CHST6, MVK, ATAD2, HOGA1, IGF2BP1, CPT1B, NLRP1,
SLC23A2, TPH2, CFDP1, TNFRSF19, STAT4, L1CAM, IL15RA, SLC2A4, ADRA1D, MBD2, DGCR6, NT5E, OTC, WT1, GATA3, LDLR, CHIA, MPO, C2, CAV1, CACNA1E, MCF2L2, SLC15A1, DIABLO, TIMP2,
STAT3, RBM38, NFKB1, ONECUT1, SORL1, TYRO3, HCN1, B3GALT6, CYBB, KAT6B, MYB, MIR9-1, APCS, LHCGR, GRIK4, UROD, CD28, NTRK3, WRN, CCN2, EXT2, LMBR1, EPO, ACE2, NRG3,
SHC1, TGFBI, STRA6, OAS1, CYP27B1, NCAM1, VSX1, TFR2, F7, PLA2G7, ADIPOQ, DAZL, SLC31A1, ADGRE4P, DYRK1A, LAMTOR5, HES7, KLRG2, SLCO1B1, PHRF1, SFTPD, ANOS1, SELE, IL12RB1, SLC4A11,
AVP, NEDD9, ZEB2, ITIH3, ATXN2, AKT1, SEPTIN9, UNC93B1, HSD17B2, IL22RA2, CYBA, MIR196A2, KIFAP3, TLR10, TBX6, RRM1, PRKCH, MIR502, SLC52A1, ATXN7, ADAM10, USP40, NTNG1, SRR, NR5A1,
P2RY2, NFIB, NCOA4, LSM1, TBX21, PXK, ARRB2, TIMP3, PTK2, PLA2G6, ARID5B, PML, SRXN1, CNDP1, HSD3B2, SHANK3, BMP2, RNASE3, ITGA9, FEZ1, RAET1E, MT-ND1, DCAF13, SOCS7, F12,
FAAH, MAPK1, TLR3, NFKBIE, ALDH1A2, DUX4L1, ATPSCKMT, ABO, TPM2, GLS, ABCG2, MED12, ESR1, SLC22A9, IFNA1, FGFBP1, TAP1, GH1, GCK, PITX3, SOX3, MYO16, PTGS2, CRYZ, GATA5,
HLA-DRB5, TNFSF11, HSPG2, ANXA13, PIM1, CBS, KCNE3, ASF1A, PARL, ACHE, MIR219A1, HLA-DRB1, NF2, TRPV6, MME, LEPR, TNFSF15, KLF12, SRD5A2, ANXA8, MNX1, SHMT1, ABCB1, ADCYAP1, ATG16L1,
LIN28B, GRID1, OCA2, PROZ, ANGPTL3, PTPN22, PADI4, XPNPEP2, CSF2RA, SULT1A1, GABRA1, MYOZ1, TPPP, ATP5PO, CNBP, GHRH, HLA-G, UBAC2, RANBP2, ABHD4, CLINT1, DDC, STAR, HLA-DRB3, HCRTR1,
FAF1, TGFBR3, VHL, IL15, AIS3, RPGRIP1, ARNT, HGF, SYNJ2, AS3MT, CHM, TIRAP, SELP, IL19, TPH1, GGCX, PEMT, PER3, EXO1, PAFAH1B1, ITIH4, USH2A, H2AZ1, APOA4, LARS2,
DRD3, HSPA8, F10, NQO1, MIR25, FOXM1, SORT1, CYSLTR1, TCN1, ALOX5, RET, OLIG2, TTR, ARHGAP22, ST2, RAI1, NBR1, NLRC4, IDH1, NLGN4X, KSR1, DNMT1, SLC6A8, IAPP, HSPB1,
TAB2, CBL, ABCC1, IRAK1, HNF4A, CD46, USP46, VIP, GTF2IRD1, ABCG8, CYP1A2, SLC18A2, GPX1, AMFR, NTRK1, MIR218-2, TFPI, CCL1, PEBP1, CPT2, IL22, PI4KA, TWIST1, FEN1, SLC14A1,
XRN2, UBIAD1, GBA2, HCN3, SHBG, CHRNB2, FOXP1, ADH7, TCL1A, C1QA, LILRB1, PDX1, TLR2, IFNE, GPR26, IGF2BP3, UTS2, GAP43, UTS2B, FKBP4, MYOC, CLCN7, AR, GYS1, CARD10,
TCAP, PLEKHH2, XRCC1, HTR1B, GBA1, SLC22A6, GCSAM, MMP14, CAPN10, DLGAP1, VUR, GAS1, MC1R, BPI, FOXC2, RGS4, GAB2, PCDH10, RGS6, HCRTR2, DNMT3L, TRPM8, LBR, ADORA2B, FGG,
IL20RA, SLC25A13, MAOB, PSMA4, ESCO1, HAVCR1, KCNIP4, NGFR, COL1A1, CYP1B1, EYA1, OPRK1, PDC, EML4, NLRP7, SCARB1, SYT11, SIK3, TPP1, THRB, USPL1, TMEM106B, GFOD2, MIR181A1, KLF1,
ADD3, ERG, SHOX, XBP1, TBL1X, TF, NFATC2, PLA2G4A, NPAT, FGFR3, ABL1, QPCT, SP8, MIR130B, POLQ, RIT2, SCN2A, APOM, NCS1, ABCC11, TSC2, CHN2, SLC2A1, BCL2, TAP2,
IL7R, PPARA, VIPR1, GPM6A, NIPA1, CACNA1D, PAX4, ADAMTSL4, DUSP3, XRCC3, SCN4A, NPSR1, ZPBP2, NPY, ITGAL, KALRN, TSPY1, MT-ATP6, SLC6A9, MST1, IL17A, NAT1, LIN28A, MTHFR, BIRC5,
EFEMP1, CNNM2, CSK, TLL2, WNT16, HTR4, FOCAD, S100B, KAT2A, RTL1, CMTX3, BAG3, SH2D1A, INS, NOS1, RECQL, MUC1, SMAD2, USP22, GABRA2, FSHB, ARSB, IL20RB, NR0B2, ITPR2,
PECAM1, PTPN2, MBL2, RNF213, H2AX, FXYD6, CTSW, RUNX1T1, PGC, TREX1, NPAS2, NPR2, SPP1, E2F2, MPZ, MTTP, SERPINI2, FKBP1B, WNT2, FLT1, NINJ2, APPL1, TNFSF13B, PWAR4, VTCN1,
CSF2, FAS, TOP3A, ATF3, KRAS, TEX15, MIR920, DHCR7, IL20, WIF1, CDH13, WNK4, CYP21A2, TRPM2, ARMC5, TNNI2, CHAT, VEGFC, IL3, WAS, F9, PSMD9, CFHR3, TLR6, CASK,
UBD, FEV, LTA, CLEC4M, MYH3, WHRN, IGFBP1, PRDM9, APOA1, SAA2, GABRB3, BPIFA1, BGN, KPNA3, BCO1, CDHR5, RAD54L, TTC12, RXFP2, CTNNB1, FGB, B2M, MIR224, NR1H4, SET,
SERPINB4, TRPC6, PAH, FHL1, TBX1, HTT
